alpha-actinopathy
Homo sapiens, GenCC gene-disease validity submissions

Identifier: MONDO:0100084

Genes (1):
- ACTA1 (actin alpha 1, skeletal muscle): definitive (autosomal dominant, ClinGen) PMID:1743394 PMID:10508519; definitive (autosomal recessive, ClinGen) PMID:1743394 PMID:10508519; strong (semidominant, PanelApp Australia) PMID:15236405 PMID:19562689
